Platelet Homeostasis R-HSA-418346
Homo sapiens, Enrichr library Reactome 2022

Set type: genes taking part in a curated pathway
Resource: https://reactome.org/download-data

Genes (83):
- APOB (apolipoprotein B)
- ATP2A1 (ATPase sarcoplasmic/endoplasmic reticulum Ca2+ transporting 1)
- ATP2A2 (ATPase sarcoplasmic/endoplasmic reticulum Ca2+ transporting 2)
- ATP2A3 (ATPase sarcoplasmic/endoplasmic reticulum Ca2+ transporting 3)
- ATP2B1 (ATPase plasma membrane Ca2+ transporting 1)
- ATP2B3 (ATPase plasma membrane Ca2+ transporting 3)
- ATP2B4 (ATPase plasma membrane Ca2+ transporting 4)
- CALM1 (calmodulin 1)
- FGR (FGR proto-oncogene, Src family tyrosine kinase)
- GNAS (GNAS complex locus)
- GNB1 (G protein subunit beta 1)
- GNB2 (G protein subunit beta 2)
- GNB3 (G protein subunit beta 3)
- GNB4 (G protein subunit beta 4)
- GNB5 (G protein subunit beta 5)
- GNG10 (G protein subunit gamma 10)
- GNG11 (G protein subunit gamma 11)
- GNG12 (G protein subunit gamma 12)
- GNG13 (G protein subunit gamma 13)
- GNG2 (G protein subunit gamma 2)
- GNG3 (G protein subunit gamma 3)
- GNG4 (G protein subunit gamma 4)
- GNG5 (G protein subunit gamma 5)
- GNG7 (G protein subunit gamma 7)
- GNG8 (G protein subunit gamma 8)
- GNGT1 (G protein subunit gamma transducin 1)
- GNGT2 (G protein subunit gamma transducin 2)
- GUCY1A1 (guanylate cyclase 1 soluble subunit alpha 1)
- GUCY1A2 (guanylate cyclase 1 soluble subunit alpha 2)
- GUCY1B1 (guanylate cyclase 1 soluble subunit beta 1)
- IRAG1 (inositol 1,4,5-triphosphate receptor associated 1)
- ITPR1 (inositol 1,4,5-trisphosphate receptor type 1)
- ITPR2 (inositol 1,4,5-trisphosphate receptor type 2)
- ITPR3 (inositol 1,4,5-trisphosphate receptor type 3)
- KCNMA1 (potassium calcium-activated channel subfamily M alpha 1)
- KCNMB1 (potassium calcium-activated channel subfamily M regulatory beta subunit 1)
- KCNMB3 (potassium calcium-activated channel subfamily M regulatory beta subunit 3)
- KCNMB4 (potassium calcium-activated channel subfamily M regulatory beta subunit 4)
- LRP8 (LDL receptor related protein 8)
- MAPK14 (mitogen-activated protein kinase 14)
- NANOS1 (nanos C2HC-type zinc finger 1)
- NANOS2 (nanos C2HC-type zinc finger 2)
- NANOS3 (nanos C2HC-type zinc finger 3)
- ORAI1 (ORAI calcium release-activated calcium modulator 1)
- ORAI2 (ORAI calcium release-activated calcium modulator 2)
- P2RX1 (purinergic receptor P2X 1)
- P2RX2 (purinergic receptor P2X 2)
- P2RX3 (purinergic receptor P2X 3)
- P2RX4 (purinergic receptor P2X 4)
- P2RX6 (purinergic receptor P2X 6)
- P2RX7 (purinergic receptor P2X 7)
- PAFAH2 (platelet activating factor acetylhydrolase 2)
- PDE10A (phosphodiesterase 10A)
- PDE11A (phosphodiesterase 11A)
- PDE1A (phosphodiesterase 1A)
- PDE1B (phosphodiesterase 1B)
- PDE2A (phosphodiesterase 2A)
- PDE5A (phosphodiesterase 5A)
- PDE9A (phosphodiesterase 9A)
- PECAM1 (platelet and endothelial cell adhesion molecule 1)
- PLA2G4A (phospholipase A2 group IVA)
- PPP2CA (protein phosphatase 2 catalytic subunit alpha)
- PPP2CB (protein phosphatase 2 catalytic subunit beta)
- PPP2R1A (protein phosphatase 2 scaffold subunit Aalpha)
- PPP2R1B (protein phosphatase 2 scaffold subunit Abeta)
- PPP2R5A (protein phosphatase 2 regulatory subunit B'alpha)
- PPP2R5B (protein phosphatase 2 regulatory subunit B'beta)
- PPP2R5C (protein phosphatase 2 regulatory subunit B'gamma)
- PPP2R5D (protein phosphatase 2 regulatory subunit B'delta)
- PPP2R5E (protein phosphatase 2 regulatory subunit B'epsilon)
- PRKG1 (protein kinase cGMP-dependent 1)
- PRKG2 (protein kinase cGMP-dependent 2)
- PTGIR (prostaglandin I2 receptor)
- PTPN11 (protein tyrosine phosphatase non-receptor type 11)
- PTPN6 (protein tyrosine phosphatase non-receptor type 6)
- SLC8A1 (solute carrier family 8 member A1)
- SLC8A2 (solute carrier family 8 member A2)
- SLC8A3 (solute carrier family 8 member A3)
- SRI (sorcin)
- STIM1 (stromal interaction molecule 1)
- TRPC3 (transient receptor potential cation channel subfamily C member 3)
- TRPC6 (transient receptor potential cation channel subfamily C member 6)
- TRPC7 (transient receptor potential cation channel subfamily C member 7)
